# ciliary neurotrophic factor receptor activity

Organism: Bos taurus
Source: Gene Ontology annotations
Aspect: molecular function
Evidence codes: IEA electronic annotation

Combining with ciliary neurotrophic factor (CNTF) and transmitting the signal from one side of the membrane to the other to initiate a change in cell activity.

Genes annotated directly (4):
- CNTFR (ciliary neurotrophic factor receptor): enables, IEA
- LIFR (LIF receptor subunit alpha): contributes to, IEA
- IL6ST (interleukin 6 cytokine family signal transducer): enables, IEA
- IL6R (interleukin 6 receptor): contributes to, IEA

Identifier: GO:0004897
Synonyms: CNTF receptor activity
Parent terms: is a cytokine receptor activity
Child terms with annotated genes: leukemia inhibitory factor receptor activity (2)
